Gene list: UBC
Species: Saccharomyces cerevisiae
Database: YeastEnrichr library PPI Hubs BioGRID 2018
Set type: interaction partners of the named gene

Genes (513):
AAC3, ACC1, ACO1, ACS1, ACS2, ACT1, ADE13, ADE16, ADE17, ADE2, ADE3, ADE4, ADE5, ADH1, AHA1, ALA1, ALD4, ALD6, AMS1, APE1, APE2, APE3, ARC35, ARD1, ARE2,
ARF1, ARG1, ARG3, ARG4, ARG5, ARO8, ARP2, ASC1, ATG19, ATP1, ATP2, ATP3, ATP4, ATP5, ATP7, AYR1, BBC1, BCH1, BCY1, BFR1, BGL2, BIO2, BMH1, BMH2, CAM1,
CBP3, CBR1, CCR4, CCT2, CCT4, CCT5, CCT6, CCT7, CCT8, CDC10, CDC12, CDC19, CDC3, CDC33, CDC48, CDC60, CDS1, CHC1, CHO1, CIK1, CIT1, CLC1, COP1, COR1, CPA2,
CPR1, CPR6, CPS1, CRM1, CRS1, CSE1, CTR1, CTT1, CUE1, CUE5, CWH43, CYS3, CYS4, CYT1, DAK1, DAP2, DCS1, DED81, DID2, DLD3, DPM1, DPS1, DSK2, DUG1, ECM10,
EDC3, EDE1, EFB1, EFT1, EFT2, EHT1, EMI2, EMP47, ENO1, ENO2, EPS1, ERG10, ERG13, ERG20, ERG26, ERG28, ERG6, ERG9, ERP1, ETR1, FAA1, FAS1, FAS2, FBA1, FKS1,
FLC2, FRE1, FRS1, FRS2, FUM1, FUN12, GAD1, GAS1, GCD11, GCD6, GCD7, GCN1, GCN20, GDH1, GDH2, GET4, GFA1, GGA1, GLC3, GLC7, GLK1, GLN1, GLO4, GLT1, GLY1,
GND1, GPD1, GPH1, GPM1, GPP1, GRE3, GRS1, GRX6, GRX7, GSF2, GSP1, GSY1, GSY2, GUA1, GUS1, GUT2, GVP36, HCR1, HIS4, HMO1, HMS2, HOM2, HOM6, HSC82, HSE1,
HSP104, HSP12, HSP26, HSP30, HSP32, HSP42, HSP60, HSP82, HUA1, HXK1, HXK2, HXT1, HXT3, HXT6, HYP2, ICL1, IDH1, IDH2, IDP1, IDP2, ILS1, ILV2, ILV5, ILV6, IMD2,
IMD3, INO1, IPP1, ISW1, ITR1, KAP104, KAP123, KAP95, KAR2, KGD1, KGD2, KRE2, KRE6, KRS1, KTR1, KTR3, KTR4, LCB1, LEU1, LEU4, LHS1, LPD1, LSP1, LYS12, LYS20,
LYS21, LYS9, MBF1, MDH1, MDM38, MES1, MET17, MET6, MIA40, MIR1, MIS1, MIY3, MNN2, MPD1, MRP8, MRT4, MRX18, MTC1, NAP1, NCP1, NDE1, NFS1, NPL3, OLA1, OM45,
OPI3, ORA1, OYE2, PAB1, PAR32, PDC1, PDI1, PDR15, PDR5, PDX3, PET9, PGA3, PGI1, PGK1, PHB1, PHO8, PIL1, PLN1, PMA1, PMT1, PMT2, POM33, POR1, PRC1, PRE1,
PRE5, PRE6, PRE7, PRE8, PRO3, PRP43, PRX1, PSA1, PSD1, PUP1, PUP2, PUS7, PYC1, QCR2, RAD23, RAD6, RAS2, RBG1, RET2, RFC3, RHO1, RHO5, RKR1, RNQ1, RNR2,
RNR4, RPB2, RPB4, RPC37, RPC40, RPD3, RPG1, RPL10, RPL11A, RPL12A, RPL12B, RPL16A, RPL16B, RPL17A, RPL17B, RPL18A, RPL18B, RPL1A, RPL1B, RPL20A, RPL20B, RPL3, RPL30, RPL35A, RPL35B,
RPL40A, RPL40B, RPL4A, RPL5, RPL6A, RPL6B, RPL7A, RPL7B, RPL8A, RPL8B, RPL9A, RPN1, RPN10, RPN11, RPN2, RPN5, RPN6, RPN8, RPN9, RPO21, RPP0, RPS13, RPS14A, RPS20, RPS24A,
RPS24B, RPS26A, RPS3, RPS4A, RPS4B, RPS5, RPS7A, RPS7B, RPS8A, RPS8B, RPS9A, RPT1, RPT3, RPT4, RPT5, RPT6, RSC8, RSP5, RTN1, RTN2, RUP1, RVB1, RVB2, RVS161, RVS167,
SAC1, SAC6, SAH1, SAM1, SAM2, SAR1, SBP1, SCD6, SCJ1, SCL1, SCP160, SCS2, SDS22, SEC13, SEC18, SEC21, SEC23, SEC26, SEC27, SEC28, SEC31, SEC4, SEC53, SEC61, SEC63,
SER33, SES1, SGT2, SHM1, SHM2, SHP1, SIC1, SIS1, SLA2, SLX5, SLX8, SNA3, SNC2, SND3, SNF8, SRP1, SRV2, SSA1, SSA2, SSA3, SSB1, SSB2, SSC1, SSE1, SSE2,
SSO1, SSO2, SSP120, SSZ1, STE23, STI1, STM1, STP22, SUI2, SUI3, SUP35, SXM1, SYH1, SYP1, TAL1, TDH1, TDH2, TDH3, TEF1, TEF2, TEF4, THO1, THR1, THS1, TIF11,
TIF5, TKL1, TOM40, TOM71, TPI1, TPM1, TPS1, TPS2, TPS3, TRP2, TRP5, TSA1, TSL1, TUB1, TUB2, TUB3, TUP1, TYS1, UBA1, UBA2, UBC13, UBP15, UBP6, UGP1, URA1,
URA2, VAN1, VAS1, VMA1, VMA13, VMA2, VMA4, VMA5, VMA6, VPH1, VPS1, VPS27, VPS36, VPS74, VTI1, WBP1, YCP4, YDJ1, YDL124W, YDR341C, YEF3, YET1, YGR054W, YHB1, YHR020W,
YIL108W, YKL063C, YMR315W, YPR148C, YPT1, YRA1, YRB1, YTA12, YUH1, ZEO1, ZRC1, ZRT1, ZUO1
